Set: GOBP_FRUCTOSE_TRANSMEMBRANE_TRANSPORT
Species: Mus musculus
Database: MSigDB 2026.2.Mm, GO biological process
Description: fructose transmembrane transport
Exact source: GO:0015755

Members (7):
Slc2a5 Slc5a10 Slc26a5 Slc2a7 Slc2a2 Slc2a8 Slc2a9
